proteasome-endopeptidase-complex
Homo sapiens, Harmonizome dataset Phosphosite Textmining Biological Term Annotations

Set type: biological term
Association: protein-biological term associations by occurrence of biological term in abstracts of publications describing phosphosite on protein
Measurement: association by text-mining

Genes (274):
ASF1A, NEDD9, PSMA2, TERT, MYL12B, KDR, RUNX3, CDK2, BLNK, EIF4EBP1, PPP2R5A, BCL6, CTTN, GRK2, BTK, XBP1, MAPK14, CCNE1, CDCA8, DAB1, ING1, NACA, NCOA3, RB1, CHEK2,
CASP8, ORC1, UHRF1, STAT1, HTT, GTF2I, CCNE2, ZFP36, PRKCZ, MCL1, RXRA, CDKN1A, ESR1, NR4A1, PGR, PTPN6, PNCK, ZC3HC1, AR, MAP3K14, RHOA, ARFIP2, IKBKB, EGFR, MAFA,
FOXC1, NDRG1, MYC, NEUROG1, CAMK2A, BCL2, PSMA3, EZH2, MTOR, UBXN1, GRIN2B, BAD, NR1D1, MAPK3, BBC3, JAK2, RARA, ATM, PSMB6, SUFU, GJA8, MAPT, RHOT1, KRT8, STAT3,
DUSP16, PEA15, PTPN5, CHUK, ESR2, XIAP, RNF7, MYOD1, HSP90AA1, SIAH2, CFLAR, LYL1, SNCA, RPL13A, CAMK2B, FGD1, SNAI1, DAXX, RPS6KB1, CTNND2, MVB12B, RBL2, PMAIP1, TERF1, STMN1,
BRCA1, EPOR, TGFBR2, RPS6KA1, PSMB4, PTEN, IRS1, JDP2, IL6ST, COP1, SIK1, BCL3, ASF1B, CREBBP, SYK, PPARGC1A, NFE2L1, CDK9, APP, NPM1, CRY2, TLN1, PSMC5, FOS, PLK4,
SNCAIP, MDM4, DUSP1, CIITA, CTNNB1, CEBPA, MXD1, NCSTN, SLC10A2, MDM2, PML, NFKB2, PXN, MARK2, DLG1, CDK1, FOXO3, TAL1, SGK1, SRSF5, SQSTM1, GSK3B, FOSL1, DUSP6, WWOX,
DAPK1, NR0B2, RBM17, OCLN, EIF2B5, NFKB1, BORA, GSK3A, EEF1A2, PRKG1, ORC2, HSF1, PKN1, CDC25A, NR1I2, MAPK8, IL33R, FOSB, FHIT, FEN1, EIF4E, DTL, TBL1X, LCP2, ERBB2,
EIF2S1, CREB1, CDC25C, PPP1R3C, SREBF1, ATF2, EEF2, BCL2L11, TARDBP, MFN2, CDH13, PITPNC1, HDAC4, TP53, RAG2, PDLIM2, CAT, FBXO31, CDKN1B, IREB2, FOXO1, SRC, ATF4, CCND2, TBX21,
NFE2, PPARA, CRTC2, SP1, ARRB1, TBL1XR1, MAP2K1, CDKN1C, BIK, EEF1A1, MAP3K8, SIK2, NOS3, RACK1, WAS, CFL1, MAPK1, CHEK1, HSP90AB1, AKT1, CRYAB, MAFB, CCND1, RGS13, POLR2A,
MYB, CYP3A4, HSPB1, VHL, SIRT1, PIK3C2A, MITF, CRK, FAF1, CDX2, PINX1, MARK1, ACO1, CCND3, TTC3, RASSF1, IRF3, OAZ2, PDX1, PDCL, PSMA7, PPARG, DYRK2, RELB, RUNX1,
H2AX, JUN, MAP2K2, RAP1GAP, CCDC6, AURKA, CSNK2B, RELA, NR2C1, FUS, LPCAT1, CCT2, KLF5, PTK2, VCP, TTK, NKX3-1, TP63, DLGAP1, NFKBIA, RAF1, PIK3R2, SPRY2, CDC25B
